# PD061702

Organism: Homo sapiens
Source: Probes & Drugs

Targets (12):
- ALDH1A1 (aldehyde dehydrogenase 1 family member A1): biochemical pActivity 4.9
- ALOX15 (arachidonate 15-lipoxygenase): biochemical pActivity 4.8
- AMPC: biochemical pActivity 5.75
- FBXO3 (F-box protein 3): biochemical pActivity 4.8
- FFP: biochemical pActivity 4.7
- GAA (alpha glucosidase): biochemical pActivity 4.9
- HTT (huntingtin): biochemical pActivity 4.5
- KDM4E (lysine demethylase 4E): biochemical pActivity 4.85
- MAPK1 (mitogen-activated protein kinase 1): biochemical pActivity 4.5
- MAPT (microtubule associated protein tau): biochemical pActivity 4.6
- RORC (RAR related orphan receptor C): biochemical pActivity 4.53
- SMN1 (survival of motor neuron 1, telomeric): biochemical pActivity 5.25
